Kinase: MOK (MOK protein kinase)
Organism: Homo sapiens
Source: KEA3, NetworKIN library
Content: substrates predicted by NetworKIN

Predicted substrates (46):
- ADGRL3 (adhesion G protein-coupled receptor L3)
- ALB (albumin)
- AR (androgen receptor)
- BECN1 (beclin 1)
- CCNB1 (cyclin B1)
- CDX2 (caudal type homeobox 2)
- ERRFI1 (ERBB receptor feedback inhibitor 1)
- F5 (coagulation factor V)
- FOXO3 (forkhead box O3)
- GAB2 (GRB2 associated binding protein 2)
- GFAP (glial fibrillary acidic protein)
- GFPT2 (glutamine--fructose-6-phosphate transaminase 2)
- GLI2 (GLI family zinc finger 2)
- HDAC4 (histone deacetylase 4)
- IQGAP1 (IQ motif containing GTPase activating protein 1)
- JAZF1 (JAZF zinc finger 1)
- JUN (Jun proto-oncogene, AP-1 transcription factor subunit)
- KHDRBS1 (KH RNA binding domain containing, signal transduction associated 1)
- LGALS3 (galectin 3)
- LRP2 (LDL receptor related protein 2)
- MEFV (MEFV innate immunity regulator, pyrin)
- MIA2 (MIA SH3 domain ER export factor 2)
- MOK (MOK protein kinase)
- MYC (MYC proto-oncogene, bHLH transcription factor)
- MYOCD (myocardin)
- NCOR2 (nuclear receptor corepressor 2)
- PACS1 (phosphofurin acidic cluster sorting protein 1)
- PHF12 (PHD finger protein 12)
- RAG2 (recombination activating 2)
- RB1 (RB transcriptional corepressor 1)
- RLIM (ring finger protein, LIM domain interacting)
- S100A11 (S100 calcium binding protein A11)
- S100A13 (S100 calcium binding protein A13)
- S100A5 (S100 calcium binding protein A5)
- S100A9 (S100 calcium binding protein A9)
- SERPINF1 (serpin family F member 1)
- SP1 (Sp1 transcription factor)
- SP3 (Sp3 transcription factor)
- SRC (SRC proto-oncogene, non-receptor tyrosine kinase)
- TBK1 (TANK binding kinase 1)
- TLR4 (toll like receptor 4)
- TP53 (tumor protein p53)
- TXNIP (thioredoxin interacting protein)
- VDR (vitamin D receptor)
- ZBTB16 (zinc finger and BTB domain containing 16)
- ZNF239 (zinc finger protein 239)
